# intracellular vesicle

Organism: Caenorhabditis elegans
Source: Gene Ontology annotations
Aspect: cellular component
Further genes annotated only to more specific terms: 425
Evidence codes: IBA biological aspect of ancestor; IDA direct assay

Any vesicle that is part of the intracellular region.

Genes annotated directly (3):
- itsn-1 (Intersectin-1;SH3 domain-containing protein): is active in, IBA
- toca-1 (Transducer of Cdc42-dependent actin assembly protein 1 homolog): located in, IDA PMID:19798448
- toca-2 (Transducer of Cdc42-dependent actin assembly protein 2 homolog): located in, IDA PMID:19798448

Identifier: GO:0097708
Parent terms: is a vesicle; is a intracellular membrane-bounded organelle
Child terms with annotated genes: cytoplasmic vesicle (427)
